# GO0046033 amp metabolic process

Organism: Mus musculus
Source: miEAA, miRWalk GO mature

microRNAs (6):
mmu-miR-15a-5p mmu-miR-181b-5p mmu-miR-223-3p mmu-miR-30a-5p mmu-miR-7b-5p mmu-miR-9-5p
